Organism: Homo sapiens
Source: miEAA, miRPathDB GO Biological process mature

microRNAs (35):
hsa-let-7c-5p, hsa-miR-107, hsa-miR-135b-5p, hsa-miR-140-5p, hsa-miR-145-5p, hsa-miR-146a-5p, hsa-miR-199a-5p, hsa-miR-199b-5p, hsa-miR-200a-3p, hsa-miR-200b-3p, hsa-miR-200c-3p, hsa-miR-21-5p, hsa-miR-214-3p, hsa-miR-219a-5p, hsa-miR-223-3p, hsa-miR-25-3p, hsa-miR-27a-3p, hsa-miR-339-3p, hsa-miR-34a-5p, hsa-miR-3618, hsa-miR-424-5p, hsa-miR-429, hsa-miR-4470, hsa-miR-452-5p, hsa-miR-4693-5p,
hsa-miR-4782-3p, hsa-miR-497-5p, hsa-miR-543, hsa-miR-561-3p, hsa-miR-574-3p, hsa-miR-590-5p, hsa-miR-6761-3p, hsa-miR-6766-3p, hsa-miR-9-5p, hsa-miR-92a-3p

microRNA set: cardiac chamber development
